PMC6428271-pone.0213813.s007.xlsx-LPS Anti IL-10R Significant PPI-node2 IRF6
Homo sapiens, Enrichr library Rummagene transcription factors

Study: PMC6428271
Set type: gene sets mined from supplementary tables of open-access papers
Resource: https://rummagene.com/

Genes (68):
- RPL10A (ribosomal protein L10a)
- CCT3 (chaperonin containing TCP1 subunit 3)
- PSMD3 (proteasome 26S subunit, non-ATPase 3)
- ALDOC (aldolase, fructose-bisphosphate C)
- SOD1 (superoxide dismutase 1)
- PCBP1 (poly(rC) binding protein 1)
- SNRPD3 (small nuclear ribonucleoprotein D3 polypeptide)
- RPS26P11 (ribosomal protein S26 pseudogene 11)
- NME2P1 (NME2 pseudogene 1)
- RPL6 (ribosomal protein L6)
- HNRNPL (heterogeneous nuclear ribonucleoprotein L)
- TUBB (tubulin beta class I)
- HSPA5 (heat shock protein family A (Hsp70) member 5)
- TMSB4X (thymosin beta 4 X-linked)
- SET (SET nuclear proto-oncogene)
- RAB1C (RAB1C, member RAS oncogene family (pseudogene))
- RPS2 (ribosomal protein S2)
- RPL13A (ribosomal protein L13a)
- HSPB1 (heat shock protein family B (small) member 1)
- TAGLN2 (transgelin 2)
- PGK1 (phosphoglycerate kinase 1)
- RPL23 (ribosomal protein L23)
- HAT1 (histone acetyltransferase 1)
- RPL14 (ribosomal protein L14)
- P4HB (prolyl 4-hydroxylase subunit beta)
- ACTN4 (actinin alpha 4)
- TUBB4B (tubulin beta 4B class IVb)
- RPS26 (ribosomal protein S26)
- PEBP1 (phosphatidylethanolamine binding protein 1)
- HSPA8 (heat shock protein family A (Hsp70) member 8)
- HSP90AA4P (heat shock protein 90 alpha family class A member 4, pseudogene)
- TUBA1B (tubulin alpha 1b)
- CAPZA1 (capping actin protein of muscle Z-line subunit alpha 1)
- NPM1 (nucleophosmin 1)
- RPS18 (ribosomal protein S18)
- PRDX6 (peroxiredoxin 6)
- MIF (macrophage migration inhibitory factor)
- RAB1B (RAB1B, member RAS oncogene family)
- NONO (non-POU domain containing octamer binding)
- VCP (valosin containing protein)
- TPI1 (triosephosphate isomerase 1)
- EEF1B2 (eukaryotic translation elongation factor 1 beta 2)
- MYH9 (myosin heavy chain 9)
- RACK1 (receptor for activated C kinase 1)
- ACTC1 (actin alpha cardiac muscle 1)
- TF (transferrin)
- SFPQ (splicing factor proline and glutamine rich)
- HMGA1 (high mobility group AT-hook 1)
- CCT6A (chaperonin containing TCP1 subunit 6A)
- FAH (fumarylacetoacetate hydrolase)
- SETSIP (SET like protein)
- A2M (alpha-2-macroglobulin)
- PDIA6 (protein disulfide isomerase family A member 6)
- RPL7 (ribosomal protein L7)
- CLIC1 (CLIC family member 1)
- H1-4 (H1.4 linker histone, cluster member)
- NME1-NME2 (NME1-NME2 readthrough)
- PGD (phosphogluconate dehydrogenase)
- HSPA9 (heat shock protein family A (Hsp70) member 9)
- HSP90AA1 (heat shock protein 90 alpha family class A member 1)
- RPL4 (ribosomal protein L4)
- NME2 (NME/NM23 nucleoside diphosphate kinase 2)
- APOA1 (apolipoprotein A1)
- RPL27 (ribosomal protein L27)
- YWHAE (tyrosine 3-monooxygenase/tryptophan 5-monooxygenase activation protein epsilon)
- GAPDH (glyceraldehyde-3-phosphate dehydrogenase)
- H2AZ2 (H2A.Z variant histone 2)
- ATP5F1B (ATP synthase F1 subunit beta)
